Relations of Homo sapiens TRPM4 in curated interaction databases, through Pathway Commons

TRPM4 interacts with ACE2 (BioGRID) [PMID 36057605]; ACKR2 (BioGRID) [PMID 33961781]; ARF6 (BioGRID) [PMID 34079125]; ATF1 (BioGRID) [PMID 25192599]; C3orf52 (BioGRID) [PMID 33961781]; CCDC107 (IntAct/BioGRID) [PMID 28514442, 33961781]; CCR9 (IntAct/BioGRID) [PMID 28298427]; CD79B (IntAct/BioGRID) [PMID 28514442, 33961781]; CNGA4 (BioGRID) [PMID 33961781]; ESR1 (IntAct/BioGRID) [PMID 31527615]; ESR2 (BioGRID) [PMID 29509190]; FNDC4 (IntAct/BioGRID) [PMID 26186194, 28514442, 33961781]; FUS (BioGRID) [PMID 25192599]; GLO1 (BioGRID) [PMID 33961781]; HNRNPL (BioGRID) [PMID 28611215]; HRAS (BioGRID) [PMID 30639242]; IFT57 (IntAct/BioGRID) [PMID 26186194, 28514442, 33961781]; KRAS (BioGRID) [PMID 30639242, 34079125]; LAMP3 (BioGRID) [PMID 34079125]; LGALS3 (BioGRID) [PMID 33961781]; LGALS8 (IntAct/BioGRID) [PMID 26186194, 28514442, 33961781]; LGALS9 (BioGRID) [PMID 33961781]; NKAIN1 (BioGRID) [PMID 33961781]; NRAS (BioGRID) [PMID 30639242]; ODAD1 (BioGRID) [PMID 33961781].
TRPM4 interacts with OR10H2 (BioGRID) [PMID 33961781]; OTULINL (BioGRID) [PMID 31056421]; PKD2L2 (BioGRID) [PMID 33961781]; RAB2A (BioGRID) [PMID 34079125]; RAB5C (BioGRID) [PMID 34079125]; RHOF (BioGRID) [PMID 31871319]; RPN1 (BioGRID) [PMID 34079125]; S100A1 (IntAct) [PMID 31837246]; S100A10 (IntAct) [PMID 31837246]; S100A11 (IntAct) [PMID 31837246]; S100A14 (IntAct) [PMID 31837246]; S100A2 (IntAct) [PMID 31837246]; S100A3 (IntAct) [PMID 31837246]; S100A4 (IntAct) [PMID 31837246]; S100A5 (IntAct) [PMID 31837246]; S100A6 (IntAct) [PMID 31837246]; S100A8 (IntAct) [PMID 31837246]; S100A9 (IntAct) [PMID 31837246]; S100B (IntAct) [PMID 31837246]; S100P (IntAct) [PMID 31837246]; SEC61B (BioGRID) [PMID 34079125]; SEC62 (BioGRID) [PMID 34079125]; TOP3B (BioGRID) [PMID 35748872]; TRPM8 (IntAct/BioGRID) [PMID 28514442, 33961781]; TTYH1 (BioGRID) [PMID 33961781].
TRPM4 interacts with UPK1A (IntAct/BioGRID) [PMID 28514442]; VIPR2 (BioGRID) [PMID 33961781]; ZRANB1 (BioGRID) [PMID 33853758].